Organism: Homo sapiens
Source: Alliance of Genome Resources disease annotations
Evidence codes: IAGP association of genotype and phenotype

Associated genes (1):
- DNAH7 (dynein axonemal heavy chain 7): implicated, IAGP

Disease: primary ciliary dyskinesia 50
A primary ciliary dyskinesia characterized by chronic sinusitis, bronchitis, and male infertility with markedly reduced progressive motility and multiple morphologic abnormalities of the flagella resulting from defects or loss of the inner dynein arms of the sperm flagella that has material basis in homozygous or compound heterozygous mutation in the DNAH7 gene on chromosome 2q32.
Identifier: DOID:0070763
Synonyms: CILD50; DNAH7-related condition
Parent terms: is a autosomal recessive disease; is a primary ciliary dyskinesia
